# Ac-YR[CEH(d-2alpha-Nal)RWC]-NH2

Organism: Homo sapiens
Source: Probes & Drugs

Targets (4):
- MC1R (melanocortin 1 receptor): cellular pActivity 6.92
- MC4R (melanocortin 4 receptor): biochemical pActivity 9.19; cellular pActivity 9.52
- MC3R (melanocortin 3 receptor): cellular pActivity 8.16
- MC5R (melanocortin 5 receptor): cellular pActivity 7.42
